capn10
Homo sapiens, Harmonizome dataset GeneRIF Biological Term Annotations

calpain 10. Calpains represent a ubiquitous, well-conserved family of calcium-dependent cysteine proteases. The calpain proteins are heterodimers consisting of an invariant small subunit and variable large subunits. The large catalytic subunit has four domains: domain I, the N-terminal regulatory domain that is processed upon calpain activation; domain II, the protease domain; domain III, a linker domain of unknown function; and domain IV, the calmodulin-like calcium-binding domain. This gene encodes a large subunit. It is an atypical calpain in that it lacks the calmodulin-like calcium-binding domain and instead has a divergent C-terminal domain. It is similar in organization to calpains 5 and 6. This gene is associated with type 2 or non-insulin-dependent diabetes mellitus (NIDDM), and is located within the NIDDM1 region. Multiple alternative transcript variants have been described for this gene. [provided by RefSeq, Sep 2010] (NCBI Entrez Gene Database, 11132)

Set type: biological term
Association: gene-biological term associations from literature-supported statements describing functions of genes
Measurement: association by literature curation

Genes (4):
- PPARG (peroxisome proliferator activated receptor gamma)
- GAEC1 (gene amplified in esophageal cancer 1)
- IRS1 (insulin receptor substrate 1)
- CAPN10 (calpain 10)
